GO term: sodium ion transmembrane transporter activity
Species: Drosophila melanogaster
Database: Gene Ontology annotations
Description: Enables the transfer of sodium ions (Na+) from one side of a membrane to the other.
Identifier: GO:0015081
Synonyms: sodium transporter activity
Parent terms: is a metal ion transmembrane transporter activity
Child terms with annotated genes: sodium channel activity (46); calcium:sodium antiporter activity (12); P-type sodium transporter activity (2); solute:sodium symporter activity (41); sodium:proton antiporter activity (6)
Aspect: molecular function
Evidence codes: IEA electronic annotation; IMP mutant phenotype

Genes annotated directly (3):
- Atpalpha (Na pump alpha subunit): enables, IEA
- JYalpha (JYalpha): enables, IEA
- Nach (nach): enables, IMP PMID:28017617

Further genes annotated to more specific terms (104):
CNT1 para Ca-alpha1T ppk6 CG4476 CG8850 CG13795 ppk10 Ntl CG12061 CG1090 CG10804 List Nhe2 GluRIA NAAT1 GluRIIC GluRIID CG31904 ppk29 Nhe1 Nha1 ppk15 VGlut NaCP60E
ppk11 CG33296 ppk22 ine ppk25 SerT NKCC ppk16 clumsy dmGlut GC1 CG1698 ppk27 CG15279 CG11155 ppk14 CG6293 zyd ppk21 ppk23 KaiR1D CG17167 ChT Letm1 Calx
ppk5 Nhe3 Eaat2 DAT CG14743 NaPi-III Ncc69 Ekar ppk19 tipE bdg ppk9 CG13794 Recs1 CG13793 blot Vmat ppk28 ppk12 Ndae1 CG12376 Nckx30C ppk18 ppk3 kumpel
GC2 GluRIIB Gat CG14744 Smvt ppk17 Eaat1 ppk13 GlyT ppk24 ppk30 CG5348 ppk31 CG13796 Ir76b Grik ppk ppk20 CNT2 ppk8 bumpel Nha2 rpk ppk26 CG13223
ppk7 CG43066 prt rumpel
